Organism: Rattus norvegicus
Source: Gene Ontology annotations
Aspect: biological process
Evidence codes: IBA biological aspect of ancestor; IDA direct assay; IEA electronic annotation; ISO sequence orthology

Genes annotated directly (9):
- Slc36a1 (solute carrier family 36 member 1): involved in, IEA; ISO
- Slc38a1 (solute carrier family 38, member 1): involved in, IEA
- Slc38a2 (solute carrier family 38, member 2): involved in, IDA PMID:10811809; IDA PMID:18319257; IDA PMID:19589777
- Slc6a14 (solute carrier family 6 member 14): involved in, ISO
- Slc6a15 (solute carrier family 6 member 15): involved in, IEA
- Slc6a17 (solute carrier family 6 member 17): involved in, IDA PMID:18768736; IBA
- Slc6a19 (solute carrier family 6 member 19): involved in, IEA
- Slc6a6 (solute carrier family 6 member 6): involved in, ISO
- Slc7a5 (solute carrier family 7 member 5): involved in, IEA; ISO

Further genes annotated to more specific terms (11):
- Slc7a10 (solute carrier family 7 member 10)
- Sfxn1 (sideroflexin 1)
- Slc36a3 (solute carrier family 36, member 3)
- Slc38a4 (solute carrier family 38, member 4)
- Slc3a2 (solute carrier family 3 member 2)
- Slc7a8 (solute carrier family 7 member 8)
- Slc38a5 (solute carrier family 38, member 5)
- Slc36a4 (solute carrier family 36 member 4)
- Slc36a2 (solute carrier family 36 member 2)
- Slc1a4 (solute carrier family 1 member 4)
- Slc38a3 (solute carrier family 38, member 3)

GO term: alanine transport
The directed movement of alanine, 2-aminopropanoic acid, into, out of or within a cell, or between cells, by means of some agent such as a transporter or pore.
Identifier: GO:0032328
Parent terms: is a neutral amino acid transport; is a carboxylic acid transport; is a nitrogen compound transport
Child terms with annotated genes: L-alanine transport (11); D-alanine transmembrane transport (1)
